negative regulation of IRE1-mediated unfolded protein response
Mus musculus, Gene Ontology annotations

Any process that stops, prevents or reduces the frequency, rate or extent of the IRE1-mediated unfolded protein response.

Identifier: GO:1903895
Synonyms: down regulation of endoplasmic reticulum unfolded protein response; IRE1 signaling; down regulation of IRE1 branch of UPR; down regulation of IRE1-mediated unfolded protein response; down regulation of UPR signaling by IRE1 stress sensor; down-regulation of endoplasmic reticulum unfolded protein response; IRE1 signaling; down-regulation of IRE1 branch of UPR
Parent terms: is a negative regulation of endoplasmic reticulum unfolded protein response; is a regulation of IRE1-mediated unfolded protein response
Regulates: negatively regulates IRE1-mediated unfolded protein response
Aspect: biological process
Evidence codes: IBA biological aspect of ancestor; IEA electronic annotation; IMP mutant phenotype; ISO sequence orthology; ISS sequence or structural similarity

Genes annotated directly (7):
- Bfar (bifunctional apoptosis regulator): acts upstream of or within, ISO | involved in, ISO
- Ddrgk1 (DDRGK domain containing 1): involved in, IMP PMID:28128204; IBA; IEA; ISO
- Dnajb9 (DnaJ heat shock protein family (Hsp40) member B9): involved in, ISS
- Hspa5 (heat shock protein family A (Hsp70) member 5): involved in, ISS
- Pdia6 (protein disulfide isomerase associated 6): involved in, IMP PMID:24508390
- Tmbim6 (transmembrane BAX inhibitor motif containing 6): involved in, IEA; ISO
- Ufl1 (UFM1 specific ligase 1): involved in, ISS; IEA; ISO
